Enlarged polycystic ovaries
Homo sapiens, Human Phenotype Ontology gene annotations

Identifier: HP:0008675
Synonyms: Enlarged ovaries with cysts
Parent terms: is a Polycystic ovaries; is a Enlarged ovaries

Genes with this phenotype in their diseases (9):
- PTEN (phosphatase and tensin homolog): Cowden syndrome (ORPHA:201, occasional)
- CYB5A (cytochrome b5 type A): 46,XY difference of sex development due to isolated 17,20-lyase deficiency (ORPHA:90796, very frequent)
- CYP19A1 (cytochrome P450 family 19 subfamily A member 1): Aromatase deficiency (ORPHA:91, very frequent)
- ESR1 (estrogen receptor 1): Estrogen resistance syndrome (ORPHA:785, very frequent)
- AKT1 (AKT serine/threonine kinase 1): Proteus syndrome (ORPHA:744, occasional)
- FSHR (follicle stimulating hormone receptor): Ovarian hyperstimulation syndrome (ORPHA:64739, very frequent)
- STK11 (serine/threonine kinase 11): Peutz-Jeghers syndrome (ORPHA:2869, occasional)
- CYP17A1 (cytochrome P450 family 17 subfamily A member 1): 46,XY difference of sex development due to isolated 17,20-lyase deficiency (ORPHA:90796, very frequent)
- POR (cytochrome p450 oxidoreductase): Congenital adrenal hyperplasia due to cytochrome P450 oxidoreductase deficiency (ORPHA:95699, occasional)
